polysaccharide binding
Candidozyma auris, Gene Ontology annotations

Binding to a polysaccharide, a polymer of many (typically more than 10) monosaccharide residues linked glycosidically.

Identifier: GO:0030247
Parent terms: is a carbohydrate binding
Child terms with annotated genes: starch binding (1)
Aspect: molecular function
Evidence codes: IEA electronic annotation

Genes annotated directly (1):
- B9J08_002109: enables, IEA

Further genes annotated to more specific terms (1):
- CJI97_002259
